# Toll-Like Receptors Cascades

Organism: Homo sapiens
Source: Harmonizome dataset Reactome Pathways 2014
Set type: pathway

Genes (142):
- CHUK (component of inhibitor of nuclear factor kappa B kinase complex)
- CD14 (CD14 molecule)
- LY96 (lymphocyte antigen 96)
- CASP8 (caspase 8)
- AGER (advanced glycosylation end-product specific receptor)
- TLR2 (toll like receptor 2)
- CD36 (CD36 molecule (CD36 blood group))
- RIPK3 (receptor interacting serine/threonine kinase 3)
- CTSL (cathepsin L)
- TIRAP (TIR domain containing adaptor protein)
- PELI2 (pellino E3 ubiquitin protein ligase family member 2)
- TLR7 (toll like receptor 7)
- RPS6KA1 (ribosomal protein S6 kinase A1)
- CTSB (cathepsin B)
- MAPK8 (mitogen-activated protein kinase 8)
- TLR9 (toll like receptor 9)
- IKBKE (inhibitor of nuclear factor kappa B kinase subunit epsilon)
- MAP2K3 (mitogen-activated protein kinase kinase 3)
- UBE2V1 (ubiquitin conjugating enzyme E2 V1)
- IL6R (interleukin 6 receptor)
- TRAF6 (TNF receptor associated factor 6)
- PPP2R1A (protein phosphatase 2 scaffold subunit Aalpha)
- MAPK3 (mitogen-activated protein kinase 3)
- PLCG2 (phospholipase C gamma 2)
- MAP3K7 (mitogen-activated protein kinase kinase kinase 7)
- UBE2D3 (ubiquitin conjugating enzyme E2 D3)
- TRAF3 (TNF receptor associated factor 3)
- FOS (Fos proto-oncogene, AP-1 transcription factor subunit)
- MAPK9 (mitogen-activated protein kinase 9)
- BIRC2 (baculoviral IAP repeat containing 2)
- IRF3 (interferon regulatory factor 3)
- TLR4 (toll like receptor 4)
- PIK3C3 (phosphatidylinositol 3-kinase catalytic subunit type 3)
- TYK2 (tyrosine kinase 2)
- TANK (TRAF family member associated NFKB activator)
- RPS6KA2 (ribosomal protein S6 kinase A2)
- DNM2 (dynamin 2)
- PIK3R4 (phosphoinositide-3-kinase regulatory subunit 4)
- MAPK14 (mitogen-activated protein kinase 14)
- MAP2K1 (mitogen-activated protein kinase kinase 1)
- MAPK11 (mitogen-activated protein kinase 11)
- NOD2 (nucleotide binding oligomerization domain containing 2)
- TBK1 (TANK binding kinase 1)
- MAP2K7 (mitogen-activated protein kinase kinase 7)
- MAPK7 (mitogen-activated protein kinase 7)
- JAK2 (Janus kinase 2)
- CREB1 (cAMP responsive element binding protein 1)
- TAB1 (TGF-beta activated kinase 1 (MAP3K7) binding protein 1)
- DHX9 (DExH-box helicase 9)
- HSP90B1 (heat shock protein 90 beta family member 1)
- FADD (Fas associated via death domain)
- ELK1 (ETS transcription factor ELK1)
- JUN (Jun proto-oncogene, AP-1 transcription factor subunit)
- RPS6KA3 (ribosomal protein S6 kinase A3)
- TLR1 (toll like receptor 1)
- UNC93B1 (unc-93B1 regulator of TLR signaling)
- CTSS (cathepsin S)
- SIGIRR (single Ig and TIR domain containing)
- TLR3 (toll like receptor 3)
- ITGB2 (integrin subunit beta 2)
- ITGAM (integrin subunit alpha M)
- TICAM2 (TIR domain containing adaptor molecule 2)
- MAP2K2 (mitogen-activated protein kinase kinase 2)
- TLR5 (toll like receptor 5)
- PTPN11 (protein tyrosine phosphatase non-receptor type 11)
- TICAM1 (TIR domain containing adaptor molecule 1)
- IRAK2 (interleukin 1 receptor associated kinase 2)
- DUSP7 (dual specificity phosphatase 7)
- MAPKAPK2 (MAPK activated protein kinase 2)
- NOD1 (nucleotide binding oligomerization domain containing 1)
- PPP2R5D (protein phosphatase 2 regulatory subunit B'delta)
- DUSP3 (dual specificity phosphatase 3)
- DNM3 (dynamin 3)
- TLR8 (toll like receptor 8)
- TLR6 (toll like receptor 6)
- EEA1 (early endosome antigen 1)
- PELI1 (pellino E3 ubiquitin protein ligase 1)
- ATF1 (activating transcription factor 1)
- LBP (lipopolysaccharide binding protein)
- TAB3 (TGF-beta activated kinase 1 (MAP3K7) binding protein 3)
- IL6ST (interleukin 6 cytokine family signal transducer)
- APP (amyloid beta precursor protein)
- CD180 (CD180 molecule)
- ATF2 (activating transcription factor 2)
- IRAK4 (interleukin 1 receptor associated kinase 4)
- BIRC3 (baculoviral IAP repeat containing 3)
- DHX36 (DEAH-box helicase 36)
- RPS6KA5 (ribosomal protein S6 kinase A5)
- MAPKAPK3 (MAPK activated protein kinase 3)
- DNM1 (dynamin 1)
- UBE2D1 (ubiquitin conjugating enzyme E2 D1)
- HMGB1 (high mobility group box 1)
- SARM1 (sterile alpha and TIR motif containing 1)
- PPP2R1B (protein phosphatase 2 scaffold subunit Abeta)
- PELI3 (pellino E3 ubiquitin protein ligase family member 3)
- CTSV (cathepsin V)
- MEF2C (myocyte enhancer factor 2C)
- PPP2CA (protein phosphatase 2 catalytic subunit alpha)
- MAP2K6 (mitogen-activated protein kinase kinase 6)
- DUSP6 (dual specificity phosphatase 6)
- NFKB1 (nuclear factor kappa B subunit 1)
- ECSIT (ECSIT signaling integrator)
- NFKBIB (NFKB inhibitor beta)
- NFKB2 (nuclear factor kappa B subunit 2)
- LGMN (legumain)
- RIPK2 (receptor interacting serine/threonine kinase 2)
- UBE2D2 (ubiquitin conjugating enzyme E2 D2)
- IKBKG (inhibitor of nuclear factor kappa B kinase regulatory subunit gamma)
- BTK (Bruton tyrosine kinase)
- IRF7 (interferon regulatory factor 7)
- MEF2A (myocyte enhancer factor 2A)
- CDK1 (cyclin dependent kinase 1)
- MAP2K4 (mitogen-activated protein kinase kinase 4)
- CNPY3 (canopy FGF signaling regulator 3)
- UBE2N (ubiquitin conjugating enzyme E2 N)
- S100B (S100 calcium binding protein B)
- JAK1 (Janus kinase 1)
- MAP3K1 (mitogen-activated protein kinase kinase kinase 1)
- S100A12 (S100 calcium binding protein A12)
- IRAK1 (interleukin 1 receptor associated kinase 1)
- UBC (ubiquitin C)
- SAA1 (serum amyloid A1)
- RBSN (rabenosyn, RAB effector)
- IL6 (interleukin 6)
- TAB2 (TGF-beta activated kinase 1 (MAP3K7) binding protein 2)
- IRAK3 (interleukin 1 receptor associated kinase 3)
- MAPK1 (mitogen-activated protein kinase 1)
- SOCS1 (suppressor of cytokine signaling 1)
- PPP2CB (protein phosphatase 2 catalytic subunit beta)
- CTSK (cathepsin K)
- UBB (ubiquitin B)
- DUSP4 (dual specificity phosphatase 4)
- TLR10 (toll like receptor 10)
- LY86 (lymphocyte antigen 86)
- MYD88 (MYD88 innate immune signal transduction adaptor)
- RELA (RELA proto-oncogene, NF-kB subunit)
- UBA52 (ubiquitin A-52 residue ribosomal protein fusion product 1)
- IKBKB (inhibitor of nuclear factor kappa B kinase subunit beta)
- MAPK10 (mitogen-activated protein kinase 10)
- RIPK1 (receptor interacting serine/threonine kinase 1)
- RPS27A (ribosomal protein S27a)
- NFKBIA (NFKB inhibitor alpha)

Link: http://www.reactome.org/PathwayBrowser/#/R-HSA-168898
